microRNA set: GGGCUGC
Species: Gallus gallus
Database: miEAA, miRBase Seed family mature

microRNAs (2):
gga-miR-1791-5p, gga-miR-6661-5p
